Organism: Rattus norvegicus
Source: NCI-Nature Pathway Interaction Database, Enrichment Map gene sets
Note: members projected from human orthologs

Genes (39):
Ar, Arnt, Ascl1, Bglap, Camk2d, Cd4, Cdkn1b, Crebbp, Ctbp1, E2f1, Gaa, Gata1, Gata4, Gata6, Ghr, Hdac1, Hes1, Hes6, Hey2, Hif1a, Jak2, Kdm1a, Maml1, Maml2, Myod1,
Ncoa1, Ncor2, Neurog3, Notch1, Parp1, Ptf1a, Rb1, Rbbp8, Runx2, Stat3, Tcf3, Tle1, Twist1, Yy1

Pathway: Notch-mediated HES HEY network
